Organism: Mus musculus
Source: Gene Ontology annotations
Aspect: cellular component
Evidence codes: ISO sequence orthology

Genes annotated directly (1):
- Whrn (whirlin): located in, ISO

GO term: axon collateral
Any of the smaller branches of an axon that emanate from the main axon cylinder.
Identifier: GO:0044303
Parent terms: is a cellular anatomical structure; part of axon
